Organism: Mus musculus
Source: Mouse Genome Informatics, Mammalian Phenotype annotations of single-gene genotypes

Genes whose perturbation gives this phenotype (5):
- Agr2 (anterior gradient 2): Agr2<tm1.1Lex>/Agr2<tm1.1Lex> PMID:23209296
- Atp4a (ATPase, H+/K+ exchanging, gastric, alpha polypeptide): Atp4a<tm1Ges>/Atp4a<tm1Ges> PMID:10764766
- Cckbr (cholecystokinin B receptor): Cckbr<tm1Kpn>/Cckbr<tm1Kpn> PMID:8978369
- Nkx6-3 (NK6 homeobox 3): Nkx6-3<tm1Shiv>/Nkx6-3<tm1Shiv> PMID:18347062
- Pdx1 (pancreatic and duodenal homeobox 1): Pdx1<tm2Cvw>/Pdx1<tm2Cvw> PMID:16418487

Phenotype: abnormal stomach enteroendocrine cell morphology
any structural anomaly of the various hormone- or neurotransmitter-secreting cells present throughout the mucosa of the stomach
Identifier: MP:0010803
Synonyms: abnormal gastric enteroendocrine cell morphology
Parent terms: is a abnormal gastric gland morphology; is a abnormal enteroendocrine cell morphology
